# Translation Factors

Organism: Homo sapiens
Source: miEAA, miRPathDB WikiPathways mature

microRNAs (29):
hsa-miR-16-5p hsa-miR-423-3p hsa-miR-30a-5p hsa-miR-7155-3p hsa-miR-6797-3p hsa-miR-488-3p hsa-miR-92a-3p hsa-miR-376c-5p hsa-miR-617 hsa-miR-218-5p hsa-miR-497-5p hsa-miR-6757-5p hsa-miR-6741-5p hsa-miR-376b-5p hsa-miR-155-5p hsa-miR-125b-5p hsa-miR-1298-5p hsa-miR-4699-5p hsa-miR-15b-5p hsa-miR-3657 hsa-miR-424-3p hsa-miR-25-3p hsa-miR-6076 hsa-miR-99b-3p hsa-miR-744-5p
hsa-miR-5011-3p hsa-miR-149-5p hsa-miR-2054 hsa-miR-93-3p
